adenylate cyclase-inhibiting G protein-coupled acetylcholine receptor signaling pathway
Caenorhabditis elegans, Gene Ontology annotations

An adenylate cyclase-inhibiting G protein-coupled receptor signaling pathway initiated by acetylcholine binding to its receptor, and ending with the regulation of a downstream cellular process.

Identifier: GO:0007197
Synonyms: muscarinic acetylcholine receptor, adenylate cyclase inhibiting pathway; muscarinic acetylcholine receptor, adenylyl cyclase inhibiting pathway
Parent terms: is a adenylate cyclase-inhibiting G protein-coupled receptor signaling pathway; is a G protein-coupled acetylcholine receptor signaling pathway
Aspect: biological process
Evidence codes: IBA biological aspect of ancestor

Genes annotated directly (3):
- gar-1 (G-protein coupled receptors family 1 profile domain-containing protein;putative muscarinic acetylcholine receptor gar-1): involved in, IBA
- gar-2 (G-protein coupled receptors family 1 profile domain-containing protein;Muscarinic acetylcholine receptor gar-2): involved in, IBA
- gar-3 (Muscarinic acetylcholine receptor gar-3): involved in, IBA
